Gene set: colonic cancer cell line
Species: Homo sapiens
Database: Harmonizome dataset TISSUES Text-mining Tissue Protein Expression Evidence Scores
Set type: tissue
Association: protein-tissue associations from automated text-mining of biomedical literature
Measurement: association by text-mining

Genes (1642):
ABCB1, TP53, CALCOCO2, CASP3, TYMS, SI, CDH1, TOP1, BAX, AKT1, OCLN, CCND1, CDKN1A, PTGS2, HRAS, KRAS, TJP1, TNFSF10, CA7, NRAS, ANXA5, MUC2, EGFR, CASP8, BIRC5,
PARP1, CDX2, ABCG2, HNF4A, CXCL8, CFTR, CASP9, CLDN1, TNF, ABCC3, BCL2L1, MLH1, CLDN7, JUN, IL1B, ABCC2, SRC, CYP3A4, CDK2, SLC15A1, CHEK1, MMP7, HDAC9, CCNB1, FURIN,
FN1, PROM1, CDK4, CD44, NR1I2, VDR, APC, NPC1L1, MRPS7, DPP4, MMP2, CTNNB1, CLDN4, TYMP, TFF3, H2AX, TNFRSF10B, NQO1, MMP9, ALPG, ALPP, NFKBIA, ALPL, TGFB1, PPARG,
APOB, MUC1, ALPI, MTOR, XIAP, CDX1, CEACAM5, MSH2, NTS, DNMT1, ODC1, UGT1A1, FASLG, LCT, GSTA1, STAT3, SLC35A2, CDK1, SLC36A1, SLC11A2, SMAD4, MUC5B, VIP, DNMT3B, HNF1A,
UGT1A6, PCNA, CYP1A1, TF, PIGR, SYNE1, CDC25C, AXIN1, CEACAM6, GSTA2, NOX1, ICAM1, VEGFA, IGF1R, INS, GSTA4, TLR5, SLC16A1, B3GAT2, EPCAM, MAPK8, ALB, FTH1, GSTA3, SELE,
ERBB2, CEACAM1, SLCO2B1, MET, RAC1, CCL20, RAC3, HDAC1, MUC3A, HSPA4, LPA, HIF1A, ABCC1, LGR5, PPIG, AHR, IFNA1, UGT1A9, GAST, DPYD, FTL, NR1H4, TFRC, CAT, PTEN,
UGT1A10, HSP90AA1, PIK3CA, H3-7, H3-3B, H3-3A, SLC10A2, PXN, STAT1, LGALS7, ATM, LOX, UGT1A8, FLT1, TLR4, MAPK3, AREG, ZHX2, KLF4, IGHV3-30, MYC, AURKB, CA9, CDKN2A, C19orf48P,
IGF1, CASP7, GSTP1, GSK3B, CAV1, DIABLO, CSN1S1, FOS, IL6, CDC42, GPX2, UGT1A5, AIFM1, SLC2A2, DHFR, ABCC4, HEPH, MYLK, SOD2, NTSR1, MAPK14, UGT1A7, LTF, UGT1A3, MTTP,
APOA1, CCKBR, TJP2, MVP, ERBB3, TOB1, EIF2AK3, MSH6, CBS, UPP1, DEFB4A, GUCY2C, ANPEP, ENPP7, ZEB1, LEF1, CDKN1B, DNTT, ITGA2, GLB1, PPARA, CSK, UGT1A4, SLC26A3, KDR,
MCRIP2, TSPO, CTNND1, AXIN2, TRPV6, TNFRSF1A, MIR145, PLAU, PRKDC, CRYZ, CDC25A, DACH1, DNAH8, PLK1, GDF15, PTPA, ST6GAL1, MYLK3, CSE1L, CLDN3, F2RL1, ABCA1, LGALS3, ST8SIA2, TLR2,
CD55, CYBRD1, XAF1, SLC46A1, SLC5A6, GADD45A, NHERF2, PRRG1, FPGS, ERCC1, PCSK6, SREBF2, IL2, SLCO1B3, MX1, JUP, ZBTB10, HMGCR, GAPDH, DECR1, CDH17, F2, HDAC2, GPX1, TNFRSF10A,
FADD, ACTB, NPR1, AKR1B1, KRT20, SAT1, PCSK7, RGS19, CD86, TIAM1, MGMT, BCL2, TERT, SRSF1, TFF2, MUC12, ACTG1, APOA4, PBK, RNGTT, AK6, MDM2, KRT18, CD79A, CXCR4,
SLC25A26, GPX4, APAF1, SLC2A1, GATA6, BIRC2, CDK6, TOP3A, PDCD4, AKR1B10, ESR1, TAP1, GRPR, STX2, SLC40A1, BCL2L11, EZR, SP1, SLC22A1, STX1A, HNF1B, MARVELD2, NOXA1, HGF, TNIK,
TGFBR2, MUC4, CYP24A1, ESR2, WNT3A, ST14, TCN2, SMAD2, NHERF1, FABP6, IGF2, RBP2, RB1, BIRC7, MIR21, MGAT5, NR1I3, CXCL10, IL17C, FABP2, S100G, ANG, GSTT2, ITGB1, IGFBP2,
HAMP, TXN, IGFBP7, EGR1, GSTT2B, TXNRD1, GPX5, CHKA, DDIT3, FUT3, PTPN12, ATF3, RHAG, SLC19A3, ALOX5, PMS2, ITGB4, HPGD, CTNNA1, SCARB1, STAT6, IL4, CD24, ENDOG, TCF7L2,
RELA, MSH3, PTPRD, KLF5, S100A4, MRE11, TOLLIP, PRDX5, SLCO1B1, HMOX1, IRF1, KDM4B, HLA-A, LGALS4, SLC2A5, CYP1A2, IL1A, STX3, SEBOX, LTBR, CALM3, CALM2, CALM1, BSG, CEL,
KRT8, PPARD, CD4, BECN1, GRP, KRT23, NOXO1, CSF2, PDCL2, IFNB1, CCND3, PLG, SULT1A1, SLC6A6, RUNX3, NFIB, DKK4, MIR221, KHSRP, LAP3, TIMP1, GART, TJP3, ELANE, MIR192,
CCL2, ANXA2, ACSL5, ILK, FASN, CDCP1, MAP4, NUAK1, TFF1, PAK1, SLC9A3, IGFBP3, PTPN11, TNS4, SLC39A4, DUT, PTPN13, TIMP2, KEAP1, SLC19A2, FUT1, SMUG1, CLDN8, EIF4EBP1, SULT1A4,
HSPD1, CEMIP, SELENOS, MUC17, FMNL2, ETS1, CLIC1, BIRC3, BNIP3, CBL, BBC3, BCL9L, NOS2, FOLR1, TGFB2, MUC6, PTPN1, IKBKB, CARD17P, TK1, SLC26A6, NOTCH1, LEP, HK2, MAPK9,
PTGER4, NFIA, XRCC6, TFIP11, APOC3, EPHB2, MYO5B, GSTM2, TENT4A, PSMC6, SST, CXCL12, LRRC25, JAK2, AKT2, UGT2B7, TGM2, PRODH, FSCN1, SLC30A5, NFE2L2, AKR1C1, PPP1R15A, SLFN12, CHPF,
UCK1, LAMP1, VEGFC, SLCO1A2, NFIC, RAD51, UCKL1, NFIX, FGF7, MUTYH, FGF2, EIF4E, IGFBP6, SENP2, NOD2, SFN, PI3, RHOB, SDC2, LGALS1, ITGA9, SOCS3, BNIP3L, RXRA, LALBA,
FGFR2, HDAC3, LY96, NR3C1, CDHR2, PHB2, AIFM2, CTSB, DKK1, EME1, PRF1, SOAT2, ZNF304, FGF19, CYP27B1, IL13, TRMT9B, CASP4, SLC25A16, F11R, ELAVL1, GPR35, HLA-B, UCK2, SLC5A11,
PMS1, CASR, PRDX1, IGFBP4, MGAM, MYD88, DTX1, SARS1, SLC23A1, CASP2, MS4A12, ABCG8, TNS1, FCGRT, JUND, RRM2, H4C3, H4C2, H4C1, H4C6, H4C5, H4C4, H4C12, H4C11, H4C9,
H4C8, MMP10, H4C15, H4C14, EEA1, AURKA, H4C13, H4C16, MIR22, FBXO17, GLI1, CAMP, CTSD, SNX1, KCNN4, CBLIF, CDH22, ITGB6, HAS3, MMP1, TLCD5, CREB1, UMPS, SULT1C3, RPS6KB1,
MIR215, RARB, BAK1, TLR3, ABCG5, XBP1, PDZK1, ATIC, CHD5, TNFRSF10D, ABCB4, SLC60A2, LPAR2, DYRK1B, WIF1, FGFR4, VCAM1, MIR32, SMAD3, CGN, ST3GAL1, ETV4, HDAC8, CDH2, IL32,
ANXA4, EPHB4, MFGE8, SUMF2, VCL, EPHA2, HPGDS, ATP7A, M6PR, CASP6, ATF4, ST3GAL3, RIPK1, TYRO3, ADHFE1, FXYD3, CYP2W1, SLC30A1, CD58, CILK1, SULT1A3, SPIDR, SLC16A5, CYP2D7, IFNGR1,
OSGIN2, CAPZA1, GLDN, TSPAN8, DCK, SLC31A1, MIR133B, FZD7, POR, MTDH, GADD45B, CYP2D6, SLC39A1, ACTA1, CDK2AP1, B2M, CYP1B1, SUMO1, SPHK1, CRB3, F3, HFE, ATR, UGT2B4, SPINK1,
PTK2, INSR, PLA2G1B, CTU1, PLS1, PKM, PKN1, SIRT1, WNT5A, GCSH, BUB1B, PCSK9, PTTG1, GSTA5, SIAH1, ARHGEF1, AKAP12, YWHAE, SLC1A5, RNASEH2A, DNMT3A, TNNI3, ADRA2A, TNFRSF12A, CFLAR,
ANAPC10, P2RY2, HPSE, MIR31, PAOX, HSP90B1, NCAM1, CLDN2, MAPT, ITGB8, SLC34A2, YES1, GATA5, CXADR, ITGA6, ITGA3, UPRT, WEE1, SPINT1, MAP2, MEP1A, MAN1A1, GPRASP3, TCF7, CERS6,
LRATD2, RFLNA, LGALS3BP, S100P, XPO1, HBEGF, HMGA2, CAB39, CD82, PLCG1, SNAI1, GPR137, STMN1, SP3, HBA1, AQP3, XAGE1B, SPN, GRB2, TPT1, SELP, FOXM1, ATG16L1, ROCK1, HMGB1,
HINT1, PNLIP, KDM4D, MSN, ZRANB1, GUSB, KDM3A, MAP3K20, IFNA2, LAMP2, GZMB, EEF1A1, HBA2, MS4A8, DNAJB7, SOX2, TUBA1A, FOSL1, PCCA, WNT1, TMPRSS4, CYP2B6, SREK1IP1, COL18A1, ADAM17,
SYMPK, NUP58, RAD50, CYP2C19, ING1, GUK1, SESN1, GSR, NHERF4, USF1, HSD11B2, YBX1, MIR137, BMI1, RBCK1, TLR9, RPS27A, DUOX2, USF2, CANX, DNM2, AMD1, LASP1, CDC25B, FUT2,
SLCO3A1, CD320, HSF1, FUT6, MAP1LC3B, TRPV5, KCNG1, DSG2, DIS3, DGCR8, AKR1C2, CCNB1IP1, NDRG1, CIP2A, SCGB1D1, MAP7, TMEM8B, ITGAL, SLC29A1, ATP2C1, NKD2, GLI2, ACE2, PATJ, TLE1,
SERPINB1, CCR6, KRT19, RAC2, STARD7, COMMD10, METAP2, ANGPTL4, RNH1, SLC5A8, MNX1, DLC1, LMNB1, IL15, ITGA5, MYLK4, RPUSD2, CYP2C9, CALR, ARSH, VANGL1, HDAC11, CDC20, HSPA9, CES1,
BRCA1, ENSA, BCL9, ATP8B1, ITGAM, FGF1, TNC, ATF2, SLC6A4, SLC12A1, GUCA2B, FOLR2, GOT2, TCFL5, AKR1C4, RDX, DCC, LYZ, CLEC19A, NUCLEOLIN, WNK2, SYTL5, NMT1, SLC44A4, NPM1,
SMPD1, SSUH2, ACE, FLOT1, REG4, SFRP2, OLFM4, CD46, VWA2, ITGAV, IER5L, GCG, ABCC13, GPR180, CXCL1, CCT8, LIN28B, SNAP23, PRDM2, TOX, ARHGDIB, FZD10, SLC52A3, PINX1, LRRC24,
CREBBP, GPR132, GPR39, HSP90AB1, CCNE1, NDRG2, TKT, ROCK1P1, RIN1, ITGB7, PPP2CA, RET, HPD, CTTN, PIM3, MX2, PRKAR2B, ORC6, SMO, UGCG, ACVR2A, JAK1, HDAC6, LAMB2, MAT2A,
CDK15, PUF60, ATG5, SLC27A4, MARVELD3, MYO18B, SELL, SULT1C2, RPTOR, ADCY2, GLS, TCN1, TNFRSF1B, EIF5A, ID2, DUOX1, TRRAP, IQGAP1, TOP2B, MIR214, CCNG2, ENC1, CLDN5, ZSCAN18, C2orf68,
ITPR3, SLC30A4, PALM2AKAP2, ADSL, SMS, STC1, ANAPC5, SGK1, PLAAT2, PIM2, C1GALT1C1, PGLYRP3, GINS4, RETNLB, LTB4R, CCK, GLS2, GATA4, RPSA, HSD17B6, FRAT1, EIF2S1, GPLD1, SPP1, CBR3,
HECA, NDUFA13, CADM1, GAL3ST2, PTPN3, CTRL, PITRM1, CA4, FYN, KIAA0753, ZDHHC1, CD63, POU2AF3, MIR17, BBS9, LGALS9, TPX2, THBS1, PDE5A, FEM1B, CHST5, LCN2, PTGES, TP53TG3, MCC,
RASSF1, FHL2, SAP30BP, S100A10, TMSB4X, RAB8A, TM7SF3, LDLR, PTGS1, IL22RA1, STXBP2, IP6K3, RBM12, PCBP4, SATB1, SDC1, ADA, MT2A, CES2, GSN, AFDN, HNRNPM, HMX2, TAGLN, FAM161B,
HMGA1, ITGB3, IL10, CHFR, IFNG, SP4, CORO2A, QTRT1, PYGB, TRIB3, CD80, RGPD1, CXCL5, PYGL, CHRDL1, EZH2, DHDH, EPHA1, APOA2, NBPF10, AKR1C3, BRS3, PHF14, IGF2R, HGFAC,
SELENOH, REL, KLK14, LCK, PYGM, DVL1, MTSS1, BIK, RNASE1, FEN1, PTHLH, PTGDR, ABCG1, SLC5A5, UPB1, SNCG, CD9, LDHA, STK11, TFB1M, SULT1A2, NOTO, CXCR2, POF1B, CD276,
EEF1B2, SETD1A, SRSF3, HSPA8, MFAP3L, DEFB1, ACTN4, UGGT1, TPM1, KLRK1, SLFN11, CDC16, CTSS, SORT1, CD59, PCDHGC3, CDK7, SCNN1A, UHRF1, MYEOV, ATG7, CEACAM7, SFRP5, CTCF, CNR1,
ABI1, COLCA1, POU2AF2, CYP26A1, NR0B2, DICER1, BAG1, PCDHG@, FRMPD2, ELMO3, RAB22A, EIF3B, SLC5A1, SERTAD1, FAM133A, RPL29, DR1, SLC16A4, PDGFB, MTCH1, ODAD3, OGT, CD34, ADRM1, GPR162,
TRAF3, UBC, SLC15A4, SULT2A1, EFNB1, MUC13, CASP10, CMPK1, CXCR1, ARHGEF7, TYR, METAP1D, ARL3, RALBP1, ANGPT2, NFKBIE, ROR2, HNRNPK, MST1, NR3C2, CP, MAT1A, CDHR5, FOXF1, RPS6,
SERPINH1, TTYH2, HDGF, FGFR1, AHCY, UFD1, CRABP1, NANOG, B4GALNT2, CCNE2, IMP3, NLRP6, ASCL2, GCLC, ARHGDIA, SOX9, EP300, HSPB1, FGFR3, MUS81, USP22, ST6GALNAC1, TWIST1, HK1, CALU,
TUBB6, CPA1, TRIM41, RUNDC3B, STON1, SKP2, B3GALT5, PRNP, DLG1, MAP3K21, CCNB2, CCND2, CDK8, AGR2, E2F1, ZNF703, BAG3, TIMP3, FUT4, SPRY2, MLKL, HLA-DMA, UBN1, ZEB2, ERBB4,
DSC2, PLAUR, SDCBP2, MAP2K1, RECQL5, CSGALNACT1, MAEL, PPP1R12A, MIF, ISX, THSD1, SAMD14, TNFRSF9, PIK3CG, SENP1, CD47, IPCEF1, TNFRSF25, MBD4, RIPK2, CASK, DPY19L1, MYO1A, CAV2, SPANXB1,
RAB6A, IRAK2, SLC10A3, PLS3, GNL2, GIPC2, AFAP1L2, KAT5, PTP4A3, VIPR1, MIR15B, RBMX, TMEFF2, SEC23IP, UGT2B15, HADHA, CEP55, REPS1, CHI3L1, UBB, GAA, SLC6A1, PRSS8, TFB2M, ERVW-1,
TNFRSF6B, FUBP1, KIF11, MED8, MT1G, ITGA1, MIR27B, RALA, SLCO6A1, SLC22A3, MBTPS1, CIAPIN1, BUB1, BRD8, POLI, HGS, MIR93, NONO, PRAG1, UPF1, RNASET2, TM4SF5, MMP3, ONECUT1, P4HB,
RIPK3, STK17A, NR2F6, C3, SLC43A2, NDUFC2, TBX1, ABCB11, CSNK2A1, SDHAF2, SLC22A8, PYY, CDH3, CLPP, NOTCH2NLA, CEACAM8, TRAF6, CALB2, DTYMK, RELB, RNF26, NOTCH2, CASP5, ITGB2, CHRM3,
SLC52A1, NR5A2, E2F4, USP5, GTSE1, SCNN1G, ST3GAL4, YPEL3, YBX3, ASCC3, PDPK1, NECTIN1, GGT1, IRX5, TFAP2A, CXCL9, CDKN2B, CYP2C8, ZNF148, WNT2B, CDKN1C, YY1, CALB1, ERCC4, UGT2A3,
TCERG1L, H3-4, FARSB, PHB1, STK31, KHDRBS1, MIR19A, CD40, PAK4, COPS5, HLA-C, PLP2, HSD17B2, SREBF1, CXCL2, NID1, NDRG4, MGAT3, HLA-DRB5, DEFA6, APOE, HAS2, POLR2A, IFT38, SULT2B1,
UBE2Q1, UBE2Q2, ING5, ING3, LGALS8, BRAF, C1GALT1, RNF125, MELK, RBP1, MIR26B, STRADB, GPA33, MCRS1, BTBD3, LPAR5, ZDHHC9, LPAR4, PLEKHG6, CDC14B, NEK2, B4GALNT3, ATP2A3, APRT, RFC5,
E2F3, BCKDHB, ADAM19, TAF12, SEMA4F, NKD1, HHIP, ACTN1, TPGS2, APOL6, NANOS1, CD226, HSPA1A, PYCR1, DKK3, ABCC5, DNAJB8, HDAC4, MBL2, UBE2H, SUFU, FHIT, RGCC, AXL, KCNQ1,
PGM1, CENPF, RFC3, SFRP1, OSBPL1A, RFC4, MRC2, MACC1, SDF4, RAB2B, PSMA5, APOBEC1, TEX2, DDX5, PON2, ZFYVE9, PIK3R3, SPINK4, TMPRSS15, ACO1, P2RY4, ERN2, SYNJ2BP, SLC13A2, TCF12,
OMG, MYO9A, FAM13A, TRAK1, NOCT, TNFRSF19, PPP1R1C, CTPS2, CLIC5, SRPK1, ABCA2, MED19, MPP3, MAP2K4, MYO6, DAP, HTRA2, LTA4H, MAP3K1, RTEL1, AKT3, GAL3ST4, BEST4, GAL3ST3, VSIR,
NUBP1, NSL1, PTK6, PRPS2, GRK5, CHMP2A, FGF18, SLC29A2, GML, TRADD, COX6B1, ACKR3, MYBL2, DEAF1, MIR186, CCNY, CTHRC1, MT1F, RAB25, SIGLEC11, CLCA1, LMO7, RCCD1, ZBTB7A, TKTL1,
AGFG1, KHK, ABCA10, MTO1, MARCKSL1, NPR2, STK3, PA2G4, SRSF2, JAG1, ACACA, GLI3, GPR135, GSTM5, MEX3D, TP73, TGFA, ABCA9, RHOBTB1, CTNNA3, SLC6A14, SNX18, GALNT1, PON3, SLC15A2,
TUB, PDGFRL, CLEC4G, ONECUT2, MZF1, HEMGN, LCP1, MIR191, KIF23, STK26, GAGE12G, NEK8, RALY, ABCA6, PPM1D, CARD16, CPA5, MIER1, FCGR3A, POLR3D, BTG3, AGO2, RPA2, MYL12A, RHOA,
MTMR3, ABCA5, KIF15, CYTH2, TNFAIP3, ENO1, TRAPPC4, BCAT2, ATF6, EEF2, BARD1, PTP4A1, MT1X, SEPTIN1, PSMD4, DDR1, DNAJC10, CUX1, ALDH1A1, EFNA4, RARS2, SASH1, AAK1, SH3PXD2A, HNMT,
KLK6, MEPE, RAN, RFC1, BOC, FCGR1A, FOXO4, SLC9A1, EXTL3, PRPS1, ABCA8, VANGL2, RHOBTB2, MAPK15, S100A5, TIPIN, RAP1B, LRRC3B, ZXDC, KIFC1, TOP1MT, ART1, PATZ1, SIN3A, MMP28,
ERCC3, NCF4, TPD52, TMEFF1, DPYS, PSMD10, CPSF6, ALDH4A1, NLRC4, GOT1, CALD1, RGS11, SLC39A14, CREB3L4, VAV1, ARVCF, GLRX3, OXA1L, EPS8, NIT2, ZBTB16, TCF4, B4GALT1, SCIN, MAP3K9,
ACAP1, CDV3, SHC1, EFNA3, TSSK2, RPS19, BMF, ABO, EEF1D, RAP2A, BNIP2, VRK1, PSMB10, CANT1, ANTXR1, TBPL1, EIF1AX, CDK20, PAGE5, YWHAB, ASNS, TRIM29, RAD17, BORA, CIZ1,
C8G, AGER, RAB3IL1, PSAT1, SESN2, MGAT2, IL1R1, BOP1, G3BP1, RPL39, DDX6, NNAT, ETF1, KAT2A, EIF3K, CPLX1, PALS1
